Organism: Homo sapiens
Source: CellMarker 2.0
Tissue: Lymph node
Condition: Hodgkin Lymphoma

Marker genes (1):
- FUT4 (fucosyltransferase 4): reported as CD15; review (PMID 32703953)

Cell type: Myeloid cell, Lymph node, Hodgkin Lymphoma
Cell Ontology: CL:0000763
Papers: Hodgkin lymphoma. Nature reviews. Disease primers 2020 (PMID 32703953)
